Organism: Canis lupus familiaris
Source: Gene Ontology annotations
Aspect: biological process
Evidence codes: IEA electronic annotation

Genes annotated directly: involved in, IEA (6):
- DEF6 (DEF6 guanine nucleotide exchange factor)
- VAMP4 (vesicle associated membrane protein 4)
- RAB10 (RAB10, member RAS oncogene family)
- STX8 (syntaxin 8)
- RAB8A (RAB8A, member RAS oncogene family)
- RAB8B (RAB8B, member RAS oncogene family)

Further genes annotated to more specific terms (103):
- A0A8I3M9M7
- A0A8I3MNU4
- A0A8I3MYL0
- A0A8I3S2R9
- ANK3 (ankyrin 3)
- ANKRD27 (ankyrin repeat domain 27)
- ARFGEF2 (ADP ribosylation factor guanine nucleotide exchange factor 2)
- ARFRP1 (ADP ribosylation factor related protein 1)
- ARHGAP44 (Rho GTPase activating protein 44)
- ARL3 (ADP ribosylation factor like GTPase 3)
- ARL4C (ADP ribosylation factor like GTPase 4C)
- ATP6AP1 (ATPase H+ transporting accessory protein 1)
- BLZF1 (basic leucine zipper nuclear factor 1)
- CCDC22 (coiled-coil domain containing 22)
- CCDC93 (coiled-coil domain containing 93)
- CEP19 (centrosomal protein 19)
- DENND1A (DENN domain containing 1A)
- DENND1B (DENN domain containing 1B)
- DENND1C (DENN domain containing 1C)
- EHBP1 (EH domain binding protein 1)
- EHD1 (EH domain containing 1)
- EHD2 (EH domain containing 2)
- EHD3 (EH domain containing 3)
- EHD4 (EH domain containing 4)
- ERBIN (erbb2 interacting protein)
- EXOC1 (exocyst complex component 1)
- EXOC2 (exocyst complex component 2)
- EXOC4 (exocyst complex component 4)
- EXOC5 (exocyst complex component 5)
- EXOC6 (exocyst complex component 6)
- EXOC6B (exocyst complex component 6B)
- EXOC8 (exocyst complex component 8)
- GGA1 (golgi associated, gamma adaptin ear containing, ARF binding protein 1)
- GGA2 (golgi associated, gamma adaptin ear containing, ARF binding protein 2)
- GGA3 (golgi associated, gamma adaptin ear containing, ARF binding protein 3)
- GOLGA7 (golgin A7)
- GOLPH3 (golgi phosphoprotein 3)
- GOLPH3L (golgi phosphoprotein 3 like)
- GRIP1 (glutamate receptor interacting protein 1)
- GRIP2 (glutamate receptor interacting protein 2)
- GRIPAP1 (GRIP1 associated protein 1)
- HGS (hepatocyte growth factor-regulated tyrosine kinase substrate)
- LLGL1 (LLGL scribble cell polarity complex component 1)
- LLGL2 (LLGL scribble cell polarity complex component 2)
- LMTK2 (lemur tyrosine kinase 2)
- LOC100686869 (ras-related protein Rab-13-like)
- LRRC1 (leucine rich repeat containing 1)
- LRRC7 (leucine rich repeat containing 7)
- MICALL1 (MICAL like 1)
- MICALL2 (MICAL like 2)
- MYO1D (myosin ID)
- NSF (N-ethylmaleimide sensitive factor, vesicle fusing ATPase)
- OPTN (optineurin)
- PHAF1 (phagosome assembly factor 1)
- PREPL (prolyl endopeptidase like)
- PTPN23 (protein tyrosine phosphatase non-receptor type 23)
- RAB11A (RAB11A, member RAS oncogene family)
- RAB11FIP3 (RAB11 family interacting protein 3)
- RAB11FIP4 (RAB11 family interacting protein 4)
- RAB12 (RAB12, member RAS oncogene family)
- RAB13 (RAB13, member RAS oncogene family)
- RAB14 (RAB14, member RAS oncogene family)
- RAB17 (RAB17, member RAS oncogene family)
- RAB26 (RAB26, member RAS oncogene family)
- RAB31 (RAB31, member RAS oncogene family)
- RAB35 (RAB35, member RAS oncogene family)
- RAB7A (RAB7A, member RAS oncogene family)
- RABEP1 (rabaptin, RAB GTPase binding effector protein 1)
- SCRIB (scribble planar cell polarity protein)
- SEC16A (SEC16 homolog A, endoplasmic reticulum export factor)
- SNAP23 (synaptosome associated protein 23)
- SNX12 (sorting nexin 12)
- SNX17 (sorting nexin 17)
- SNX27 (sorting nexin 27)
- SNX3 (sorting nexin 3)
- SNX30 (sorting nexin family member 30)
- SNX31 (sorting nexin 31)
- SNX4 (sorting nexin 4)
- SNX7 (sorting nexin 7)
- SORL1 (sortilin related receptor 1)
- SORT1 (sortilin 1)
- SRPRB (SRP receptor subunit beta)
- STEAP2 (STEAP2 metalloreductase)
- STX16 (syntaxin 16)
- STX1B (syntaxin 1B)
- STX3 (syntaxin 3)
- STXBP5 (syntaxin binding protein 5)
- STXBP5L (syntaxin binding protein 5L)
- STXBP6 (syntaxin binding protein 6)
- SYS1 (SYS1 golgi trafficking protein)
- TAX1BP3 (Tax1 binding protein 3)
- TRARG1 (trafficking regulator of GLUT4 (SLC2A4) 1)
- VAMP5 (vesicle associated membrane protein 5)
- VPS26C (VPS26 endosomal protein sorting factor C)
- VPS35 (VPS35 retromer complex component)
- VPS35L (VPS35 endosomal protein sorting factor like)
- VPS50 (VPS50 subunit of EARP/GARPII complex)
- VPS51 (VPS51 subunit of GARP complex)
- VPS52 (VPS52 subunit of GARP complex)
- VPS53 (VPS53 subunit of GARP complex)
- VPS54 (VPS54 subunit of GARP complex)
- WASHC1 (WASH complex subunit 1)
- WIPF3 (WAS/WASL interacting protein family member 3)

GO term: vesicle-mediated transport to the plasma membrane
The directed movement of substances to the plasma membrane in transport vesicles that fuse with the plasma membrane by exocytosis.
Identifier: GO:0098876
Parent terms: is a vesicle-mediated transport; is a localization within membrane
Child terms with annotated genes: Golgi to plasma membrane transport (43); endocytic recycling (66); neurotransmitter receptor transport to plasma membrane (14)
